cerebrovascular disease
Mus musculus, miEAA, MNDR mature

microRNAs (23):
mmu-let-7a-1-3p mmu-let-7a-2-3p mmu-let-7a-5p mmu-let-7b-3p mmu-let-7b-5p mmu-let-7c-1-3p mmu-let-7c-2-3p mmu-let-7c-5p mmu-let-7d-3p mmu-let-7d-5p mmu-let-7e-3p mmu-let-7e-5p mmu-let-7f-1-3p mmu-let-7f-2-3p mmu-let-7f-5p mmu-let-7g-3p mmu-let-7g-5p mmu-let-7i-3p mmu-let-7i-5p mmu-let-7j mmu-let-7k mmu-miR-181c-5p mmu-miR-29a-3p
